# positive regulation of prostaglandin biosynthetic process (GO:0031394)

Organism: Homo sapiens
Source: miEAA, GO Annotations indirect mature

microRNAs (28):
- hsa-let-7b-5p
- hsa-miR-101-3p
- hsa-miR-106a-5p
- hsa-miR-124-3p
- hsa-miR-128-3p
- hsa-miR-132-3p
- hsa-miR-137-3p
- hsa-miR-143-3p
- hsa-miR-144-3p
- hsa-miR-146a-5p
- hsa-miR-16-5p
- hsa-miR-181a-5p
- hsa-miR-196a-5p
- hsa-miR-199a-3p
- hsa-miR-199a-5p
- hsa-miR-204-5p
- hsa-miR-21-5p
- hsa-miR-221-3p
- hsa-miR-24-3p
- hsa-miR-26a-5p
- hsa-miR-26b-5p
- hsa-miR-30a-5p
- hsa-miR-335-5p
- hsa-miR-379-3p
- hsa-miR-558
- hsa-miR-589-5p
- hsa-miR-877-3p
- hsa-miR-887-3p
